PMC5318969-bjc2016426x3.xlsx-Sheet1-Supplementary Table S2 55 Additional PAX8-interacting Genes From The Ingenuity Target Explorer PAX8
Homo sapiens, Enrichr library Rummagene transcription factors

Study: PMC5318969
Set type: gene sets mined from supplementary tables of open-access papers
Resource: https://rummagene.com/

Genes (64):
SLC5A5, CREB1, HDAC1, KPNA2, CGB7, WBP2, BCL2, GH1, HCN2, NUCLEOLIN, CXCL9, TG, TSHB, CGB5, PAX2, SERINC1, APEX1, CCNA2, DIO1, CSHL1, TGFB1, HDAC2, PAXIP1, ASCL1, NKX2-1,
DHFR2, CSH1, TPO, GH2, SMAD3, CTNNB1, MCM3, DHFR, CGB8, JADE1, ANXA7, TLE4, CGB3, PRL, TNF, CSH2, CLSTN1, E2F1, RPLP2, TERT, WT1, POU2AF1, FSHB, CGB1, CGB2,
NCAM1, DIO3, CHUK, RSBN1, ID2, PKM, UNK, L1CAM, CDC6, LHB, PTF1A, TMA16, EP300, RB1
